Organism: Homo sapiens
Source: Enrichr library Rare Diseases AutoRIF ARCHS4 Predictions
Set type: genes associated with a disease
Resource: https://amp.pharm.mssm.edu/geneshot/

Genes (200):
ABLIM3, ACTA1, ACTC1, ACTN2, ACTN3, ADPRHL1, ADSS1, AK1, ALPK3, AMPD1, ANKRD1, ANKRD23, APOBEC2, ASB10, ASB2, ASB5, ATP2A1, ATP2A2, BCAR1, BIN1, C10orf71, CA3, CACNA1S, CACNB1, CACNG1,
CALML6, CAND2, CAP2, CASQ1, CASQ2, CAV3, CAVIN4, CCDC9B, CD151, CDH13, CDH15, CFL2, CH17-472G23.4, CHRNA1, CHRND, CHRNG, CKM, CLTCL1, CMYA5, CORO6, COX6A2, CSRP3, CYB5R1, DCAF6, DES,
DHRS7C, DMPK, DNASE1L1, DOK7, DUSP13B, DVL1, EHD2, ENO3, FBP2, FHL1, FHL3, FITM1, FNDC5, FYCO1, GPC1, GYS1, HJV, HSPB2, HSPB2-C11orf52, HSPB3, HSPB8, ITGA7, ITGB1BP2, JPH2, KCNJ12,
KIF1C, KLHL30, KLHL31, KLHL38, KLHL40, KLHL41, LDB3, LMNA, LMO7, LMOD2, LRRC14B, LRRC20, LRRC39, MAP4, MB, MRAS, MSTN, MYADML2, MYBPC1, MYBPC2, MYBPH, MYF5, MYF6, MYH1, MYH2,
MYH3, MYL1, MYL11, MYLK2, MYMK, MYO18A, MYO18B, MYO1C, MYOD1, MYOG, MYOM1, MYOM2, MYOM3, MYOT, MYOZ1, MYPN, NEB, NEXN, NFE2L1, NIBAN2, NT5C1A, OBSCN, OGDH, PACSIN3, PALLD,
PDE4DIP, PDLIM3, PDLIM7, PEBP4, PERM1, PGAM2, PGM1, PLCD3, PLPP7, PPDPFL, PPP1R3A, PPP1R3C, PRKACA, PRKAG3, PROB1, PYGM, RAPSN, RBM24, RHBDF1, RP11-766F14.2, RPL3L, RPL7P3, RTN2, RYR1, SEMA6C,
SETD7, SGCA, SGCG, SH3BGR, SHISA4, SIX1, SLC12A4, SLC20A2, SLN, SMCO1, SMPX, SMTNL1, SMTNL2, SMYD1, SNTA1, SPEG, SRL, SRPK3, STAC3, STYXL2, SVIL, SYNPO, SYNPO2L, SYPL2, TACC2,
TBX15, TCAP, TCEA3, TEAD1, TMEM38A, TMOD4, TNNC1, TNNC2, TNNI1, TNNI2, TNNT1, TNNT3, TPM2, TRDN, TRIM54, TRIM55, TTN, TUBB6, TXLNB, UCP3, UNC45B, USP13, VGLL2, XIRP2, ZBTB47

Gene list: Myasthenic syndrome congenital slow-channel
